Organism: Pseudomonas aeruginosa PAO1
Source: Gene Ontology annotations
Aspect: molecular function
Evidence codes: IBA biological aspect of ancestor; IEA electronic annotation

Genes annotated directly (1):
- serS: enables, IEA; IBA

GO term: serine-tRNA ligase activity
Catalysis of the reaction: ATP + L-serine + tRNA(Ser) = AMP + diphosphate + L-seryl-tRNA(Ser). Also catalyzes the formation of L-seryl-tRNA(Sec) from tRNA(Sec), the special tRNA for selenocysteine.
Identifier: GO:0004828
Synonyms: seryl-tRNA synthetase activity
Parent terms: is a aminoacyl-tRNA ligase activity
